# mitochondrial ADP transmembrane transport

Organism: Xenopus tropicalis
Source: Gene Ontology annotations
Aspect: biological process
Evidence codes: IEA electronic annotation

The process in which ADP is transported across a mitochondrial membrane, into or out of the mitochondrion.

Genes annotated directly (2):
- slc25a4 (solute carrier family 25 member 4): acts upstream of or within, IEA
- slc25a5 (solute carrier family 25 member 5): acts upstream of or within, IEA

Identifier: GO:0140021
Parent terms: is a ADP transport; is a purine-containing compound transmembrane transport; is a nucleotide transmembrane transport
